GO term: epidermal growth factor receptor ligand maturation
Species: Mus musculus
Database: Gene Ontology annotations
Description: Any process leading to the attainment of the full functional capacity of a ligand for an epidermal growth factor receptor. The ligand is functional when it can bind to and activate an epidermal growth factor receptor.
Identifier: GO:0038004
Synonyms: EGFR ligand maturation
Parent terms: is a peptide hormone processing
Aspect: biological process
Evidence codes: IMP mutant phenotype; ISO sequence orthology

Genes annotated directly (2):
- Adam10 (a disintegrin and metallopeptidase domain 10): involved in, IMP PMID:14993236; IMP PMID:17079736
- Mep1a (meprin 1 alpha): involved in, ISO PMID:22923609
